inorganic ion homeostasis
Danio rerio, Gene Ontology annotations

Any process involved in the maintenance of an internal steady state of inorganic ions within an organism or cell.

Identifier: GO:0098771
Parent terms: is a chemical homeostasis
Child terms with annotated genes: intracellular iron ion homeostasis (17); intracellular zinc ion homeostasis (14); magnesium ion homeostasis (6); phosphate ion homeostasis (7); chloride ion homeostasis (2); copper ion homeostasis (2); manganese ion homeostasis (4); calcium ion homeostasis (63); potassium ion homeostasis (2); sodium ion homeostasis (3); multicellular organismal-level iron ion homeostasis (3); ammonium homeostasis (4)
Aspect: biological process
Evidence codes: IBA biological aspect of ancestor; IEA electronic annotation

Genes annotated directly (3):
- fxn (frataxin): involved in, IEA
- hamp (hepcidin antimicrobial peptide): involved in, IEA
- unc93a (unc-93 homolog A): involved in, IBA

Further genes annotated to more specific terms (114):
stim1a, letm1, slc39a13, calhm5.1, ccdc47, zng1a, slc30a7, slc34a1b, edn2, vma22, atp2b3a, dhrs7cb, rhbg, slc24a4a, cybrd1, slc24a3, ryr1b, wwox, tmem64, slc17a8, ryr3, slc17a6b, selenok, trpc4b, cnnm4a,
cnnm4b, entpd5a, trpc6b, htt, slc12a10.2, cyb561a3a, atp13a1, atp1b2a, kcnh1b, casr, clcc1, sv2bb, tmco1, cib2, slc8a2b, rhcgl1, arl15b, slc39a11, cav1, psen1, mcur1, rhcgb, cnnm2b, trpv6, slc39a9,
herpud1, slc8a3, trpc5a, si:ch211-202p1.5, slc39a5, slc17a6a, smdt1a, micu1, rgn, selenon, sco2, slc24a1, ryr1a, cyb561, slc41a1, wfs1a, gprc6a, atp2c1, atp7b, cps1, atp6v0d1, asph, wfs1b, ncoa4, iscub,
si:dkey-28b4.8, fyna, stc2b, slc39a7, mcu, slc30a1b, atp2a3, slc24a2b, slc39a6, smdt1b, tmem178a, trpc2a, hpxa, slc39a14, glrx3, atp2a1l, xpr1b, slc30a10, calca, ryr2a, vdra, slc34a1a, homer1b, slc30a5, abcb7,
ryr2b, pdzd8, metap1, slc40a1, fthl30, slc30a9, trpc3, psen2, slc24a4b, fbxl5, slc30a1a, cnnm1, micu2, atp1a3a
